# G protein-coupled purinergic nucleotide receptor signaling pathway

Organism: Mus musculus
Source: Gene Ontology annotations
Aspect: biological process
Evidence codes: IEA electronic annotation; ISO sequence orthology

A G protein-coupled receptor signaling pathway initiated by an extracellular purine nucleotide binding to its receptor, and ending with the regulation of a downstream cellular process.

Genes annotated directly (3):
- P2ry2 (purinergic receptor P2Y, G-protein coupled 2): involved in, ISO
- P2ry1 (purinergic receptor P2Y, G-protein coupled 1): involved in, ISO; IEA
- Adora1 (adenosine A1 receptor): involved in, ISO; IEA

Genes annotated directly: involved in, IEA (9):
- Gpr171 (G protein-coupled receptor 171)
- Gpr34 (G protein-coupled receptor 34)
- Gpr87 (G protein-coupled receptor 87)
- P2ry12 (purinergic receptor P2Y, G-protein coupled 12)
- P2ry13 (purinergic receptor P2Y, G-protein coupled 13)
- P2ry14 (purinergic receptor P2Y, G-protein coupled, 14)
- P2ry4 (pyrimidinergic receptor P2Y, G-protein coupled, 4)
- P2ry6 (pyrimidinergic receptor P2Y, G-protein coupled, 6)
- Ptafr (platelet-activating factor receptor)

Identifier: GO:0035589
Synonyms: G-protein coupled purinergic nucleotide receptor signaling pathway; G-protein coupled purinergic nucleotide receptor signalling pathway; P2Y receptor signaling pathway
Parent terms: is a purinergic nucleotide receptor signaling pathway
